Organism: Mus musculus
Source: Rat Genome Database disease ontology annotations
Evidence codes: IAGP association of genotype and phenotype; IDA direct assay; IEP expression pattern; IMP mutant phenotype; ISO sequence orthology

Genes annotated directly (56):
- Apoe (apolipoprotein E): onset, ISO PMID:15328426
- Bdnf (brain derived neurotrophic factor): severity, ISO PMID:18830907
- Bst2 (bone marrow stromal cell antigen 2): ISO PMID:30249485
- C3 (complement component 3): IMP PMID:17675493
- Ca1 (carbonic anhydrase 1): ISO PMID:12806141
- Ca2 (carbonic anhydrase 2): ISO PMID:12806141; ISO PMID:15831920
- Cast (calpastatin): ISO PMID:15540513
- Ccr5 (C-C motif chemokine receptor 5): ISO PMID:12412204
- Cd40lg (CD40 ligand): ISO PMID:12472667
- Crp (C-reactive protein, pentraxin-related): ISO PMID:16013223; ISO PMID:2353152
- Ctla4 (cytotoxic T-lymphocyte-associated protein 4): ISO PMID:12528117 | susceptibility, ISO PMID:16869018
- Cyp1a1 (cytochrome P450, family 1, subfamily a, polypeptide 1): ISO PMID:12590982
- Dgkq (diacylglycerol kinase, theta): ISO from CTD PMID:24097067
- Fas (Fas cell surface death receptor): IAGP from MouseDO; IEP PMID:11157873; IMP PMID:9870874; 1 more
- Gdnf (glial cell line derived neurotrophic factor): ISO PMID:9853108
- Gtf2i (general transcription factor II I): ISO from CTD PMID:24097066
- H2-Aa (histocompatibility 2, class II antigen A, alpha): susceptibility, ISO PMID:11555411; ISO PMID:21315052
- H2-Ab1 (histocompatibility 2, class II antigen A, beta 1): ISO PMID:8468491 | susceptibility, ISO PMID:17489060; ISO PMID:21315052
- H2-Eb1 (histocompatibility 2, class II antigen E beta): susceptibility, ISO PMID:11555411
- Hmox1 (heme oxygenase 1): treatment, ISO PMID:24941846
- Hnrnph1 (heterogeneous nuclear ribonucleoprotein H1): ISO PMID:19264855
- Icam1 (intercellular adhesion molecule 1): IEP PMID:15037117; ISO PMID:11359451 | treatment, IMP PMID:21589878
- Ifng (interferon gamma): IMP PMID:15584966; ISO PMID:28421993
- Il10 (interleukin 10): ISO PMID:12233881
- Il12a (interleukin 12a): ISO from CTD PMID:24097067
- Il13 (interleukin 13): ISO PMID:12051401
- Il17a (interleukin 17A): IMP PMID:21182786
- Il18 (interleukin 18): ISO PMID:23906036
- Il1rn (interleukin 1 receptor antagonist): ISO PMID:11527941; ISO PMID:9646842
- Il23r (interleukin 23 receptor): ISO PMID:22262980
- Il6 (interleukin 6): ISO PMID:11426023 | severity, ISO PMID:11426023
- Irak1bp1 (interleukin-1 receptor-associated kinase 1 binding protein 1): ISO from CTD PMID:24097067
- Itsn2 (intersectin 2): ISO from CTD PMID:24097067
- Lta (lymphotoxin A): IMP PMID:20952683; ISO PMID:20952683 | susceptibility, ISO PMID:22294627
- Mmp3 (matrix metallopeptidase 3): ISO PMID:19332626
- Mmp9 (matrix metallopeptidase 9): ISO PMID:15316122; ISO PMID:9923658
- Muc16 (mucin 16): ISO PMID:19122828
- Muc19 (mucin 19): IAGP from MouseDO; ISO PMID:18184611
- Muc5ac (mucin 5, subtypes A and C, tracheobronchial/gastric): ISO PMID:18184611
- Ncf1 (neutrophil cytosolic factor 1): ISO from CTD PMID:28135245
- Nefl (neurofilament, light polypeptide): ISO PMID:32423153
- Nfkbia (nuclear factor of kappa light polypeptide gene enhancer in B cells inhibitor, alpha): IAGP from MouseDO; IMP PMID:20696914
- Phip (pleckstrin homology domain interacting protein): ISO from CTD PMID:24097067
- Pon1 (paraoxonase 1): ISO PMID:20497955
- Prdm1 (PR domain containing 1, with ZNF domain): ISO from CTD PMID:24097067
- Ptpn22 (protein tyrosine phosphatase, non-receptor type 22 (lymphoid)): ISO PMID:16163373
- Pttg1 (pituitary tumor-transforming gene 1): ISO from CTD PMID:24097067
- Reg1 (regenerating islet-derived 1): ISO PMID:19016805
- Selp (selectin, platelet): ISO PMID:19832990
- Stat4 (signal transducer and activator of transcription 4): ISO from CTD PMID:24097066 | susceptibility, ISO PMID:18273036; ISO PMID:20535138
- Tgfb1 (transforming growth factor, beta 1): IAGP from MouseDO; IMP PMID:9358754 | severity, IEP PMID:7554451
- Tnf (tumor necrosis factor): ISO PMID:22703762 | treatment, ISO PMID:24941846
- Tnfaip3 (tumor necrosis factor, alpha-induced protein 3): ISO from CTD PMID:24097066
- Tnip1 (TNFAIP3 interacting protein 1): ISO from CTD PMID:24097067
- Vim (vimentin): ISO PMID:6352937
- Vip (vasoactive intestinal polypeptide): IDA PMID:22059987

Genes annotated directly: IAGP from MouseDO (15):
- Aire (autoimmune regulator)
- Ccr7 (C-C motif chemokine receptor 7)
- Cyp19a1 (cytochrome P450, family 19, subfamily a, polypeptide 1)
- E2f1 (E2F transcription factor 1)
- Id3 (inhibitor of DNA binding 3)
- Il2 (interleukin 2)
- Il2ra (interleukin 2 receptor, alpha chain)
- Il4 (interleukin 4)
- Map3k14 (mitogen-activated protein kinase kinase kinase 14)
- Rorc (RAR-related orphan receptor gamma)
- Satb1 (special AT-rich sequence binding protein 1)
- St14 (suppression of tumorigenicity 14 (colon carcinoma))
- Thbs1 (thrombospondin 1)
- Tnfsf13b (tumor necrosis factor (ligand) superfamily, member 13b)
- Traf3ip2 (TRAF3 interacting protein 2)

Shown not to apply (4):
- Ccr5 : no association, ISO PMID:23773920
- Lta : no association, ISO PMID:22294627
- Ptpn22 : no association, ISO PMID:15933742
- Stat4 : no association, ISO PMID:20360187

Disease: Sjogren's syndrome
An autoimmune disease that involves attack of immune cells which destroy the exocrine glands that produce tears and saliva.
Identifier: DOID:12894
Synonyms: Sicca Syndrome; Sjogren Syndrome; Sjögren syndrome; xerodermosteosis
Parent terms: is a autoimmune disease of exocrine system; is a dry eye syndrome; is a rheumatoid arthritis; is a Xerostomia
